# guanine phosphoribosyltransferase activity

Organism: Candidozyma auris
Source: Gene Ontology annotations
Aspect: molecular function
Evidence codes: IEA electronic annotation

Catalysis of the reaction: GMP + diphosphate = guanine + 5-phospho-alpha-D-ribose 1-diphosphate.

Genes annotated directly (1):
- B9J08_004131: enables, IEA

Identifier: GO:0052657
Parent terms: is a purine phosphoribosyltransferase activity
